Organism: Saccharomyces cerevisiae S288C
Source: Gene Ontology annotations
Aspect: molecular function
Evidence codes: IBA biological aspect of ancestor; IEA electronic annotation; ISS sequence or structural similarity; RCA reviewed computational analysis

Genes annotated directly (2):
- CBS2 (Cbs2p): enables, IBA
- PAN5: enables, IEA; IBA; RCA (part of coenzyme A biosynthetic process; occurs in cytosol; has input 2-dehydropantoate; has input hydron; has input NADPH(4-)); ISS PMID:11154694

GO term: 2-dehydropantoate 2-reductase activity
Catalysis of the reaction: (R)-pantoate + NADP+ = 2-dehydropantoate + H+ + NADPH.
Identifier: GO:0008677
Parent terms: is a oxidoreductase activity, acting on the CH-OH group of donors, NAD or NADP as acceptor
